Organism: Bos taurus
Source: Gene Ontology annotations
Aspect: biological process
Evidence codes: IBA biological aspect of ancestor; IEA electronic annotation; ISS sequence or structural similarity

Genes annotated directly (3):
- HORMAD1 (HORMA domain containing 1): involved in, ISS; IBA; IEA
- HORMAD2 (HORMA domain containing 2): involved in, IBA
- TRIP13 (thyroid hormone receptor interactor 13): involved in, IBA

GO term: meiotic recombination checkpoint signaling
A signaling process that contributes to a meiotic recombination checkpoint, that acts during late prophase I (pachytene) and prevents segregation of homologous chromosomes until recombination is completed, ensuring proper distribution of the genetic material to the gametes.
Identifier: GO:0051598
Synonyms: meiotic recombination checkpoint; pachytene checkpoint; signal transduction involved in meiotic recombination checkpoint
Parent terms: is a meiotic cell cycle checkpoint signaling; is a negative regulation of meiotic nuclear division
